Organism: Homo sapiens
Source: ScType database
Tissue: Pancreas

Expressed markers (10):
A2M, CD34, CDH5, ENG, KDR, MCAM, PDPN, PECAM1, SELE, VWF

Cell type: Endothelial cells, Pancreas
